# miR-988-3p

Organism: Drosophila melanogaster
Source: TargetScan Fly 7.2
Method: predicted from conserved seed matches in 3' UTRs; 8mer sites are usually the strongest, then 7mer-m8 and 7mer-A1

Predicted targets whose best site is 7mer-a1 (11):
CG12912, CG15465, CG46321, Hr3, KrT95D, lin-52, melt, Orcokinin, Pkc98E, SF1, yrt

Predicted targets whose best site is 7mer-m8 (31):
CG45099, CG31323, CG45085, CG31206, Pgant7, CG18170, CG11034, caz, Mical, Tip60, CG46304, CG42245, CG13305, RpL3, CG14042, mei-P26, Spn, CG8026, CG11710, CG45088, RhoGAP100F, para, CG46244, Menl-1, side-III,
CG42455, CG45087, RluA-2, RluA-1, CG43739, Ucp4B

Predicted targets whose best site is 8mer (16):
- Fili (Fish-lips)
- phol (pleiohomeotic like)
- jing (jing)
- loaf (lost and found)
- CG46320 (uncharacterized protein)
- dpr6 (defective proboscis extension response 6)
- EMC1 (ER membrane protein complex subunit 1)
- fok (fledgling of Klp38B)
- p23 (p23)
- caps (capricious)
- AGO1 (Argonaute-1)
- Nlg1 (Neuroligin 1)
- Rbp6 (RNA-binding protein 6)
- mahe (maheshvara)
- l(3)L1231 (lethal (3) L1231)
- nAChRalpha6 (nicotinic Acetylcholine Receptor alpha6)
